Organism: Caenorhabditis elegans
Source: Gene Ontology annotations
Aspect: biological process
Evidence codes: IEP expression pattern; IMP mutant phenotype

Genes annotated directly (6):
- pmk-1 (Mitogen-activated protein kinase pmk-1): involved in, IMP PMID:18394898
- pkc-3 (Protein kinase C-like 3): involved in, IMP PMID:19380113
- nipi-3 (Protein nipi-3): involved in, IMP PMID:18394898
- gpa-12 (Guanine nucleotide-binding protein alpha-12 subunit): involved in, IMP PMID:19380113
- nlp-29 (QWGYGGY-amide): involved in, IEP PMID:15048112
- rack-1 (Small ribosomal subunit protein RACK1): involved in, IMP PMID:19380113

GO term: antifungal innate immune response
An defense response against a fungus mediated through an innate immune response. An innate immune response is mediated by germline encoded components that directly recognize components of potential pathogens.
Identifier: GO:0061760
Parent terms: is a innate immune response; is a defense response to fungus
